Relations of Homo sapiens POU4F3 in curated interaction databases, through Pathway Commons

POU4F3 interacts with ATF2 (BIND) [PMID 15546613]; AURKA (BioGRID) [PMID 28218735]; CDC6 (BIND) [PMID 16109380]; CSNK2A1 (BIND) [PMID 15893730]; CSNK2B (BIND) [PMID 15893730]; CTDP1 (BIND) [PMID 15893730]; DR1 (BIND) [PMID 15893730]; DRAP1 (BIND) [PMID 15893730]; DUSP21 (IntAct/BioGRID) [PMID 32296183]; E2F1 (BIND) [PMID 15706352]; E2F2 (BIND) [PMID 15706352]; E2F3 (BIND) [PMID 15706352]; E2F4 (BIND) [PMID 11799067, 15525513, 15706352, 15782160]; ERCC3 (BIND) [PMID 15893730]; FOXM1 (BIND) [PMID 15654331]; GOLGA2 (IntAct/BioGRID) [PMID 32296183]; GTF2F1 (BIND) [PMID 15893730]; H2AC11 (BioGRID) [PMID 33961781]; H2AC13 (BioGRID) [PMID 33961781]; H2AC15 (BioGRID) [PMID 33961781]; H2AC16 (BioGRID) [PMID 33961781]; H2AC17 (BioGRID) [PMID 33961781]; JUN (BIND) [PMID 15546613]; KDM5A (BIND) [PMID 15949438]; KRT31 (IntAct/BioGRID) [PMID 32296183].
POU4F3 interacts with KRTAP6-3 (BioGRID) [PMID 32296183]; MCM5 (BIND) [PMID 16109380]; MED23 (BIND) [PMID 15893730]; MYC (BIND) [PMID 15944709]; NHLRC4 (IntAct/BioGRID) [PMID 32296183]; ORC1 (BIND) [PMID 16109380]; ORC2 (BIND) [PMID 16109380]; ORC4 (BIND) [PMID 16109380]; PLA2G10 (IntAct/BioGRID) [PMID 32296183]; POLR2A (BIND) [PMID 15899964]; POLR2D (BIND) [PMID 15893730]; RB1 (BIND) [PMID 15949438]; RBL2 (BIND) [PMID 15525513, 15949438]; RHOBTB1 (BIND) [PMID 15949438]; S100A4 (BioGRID) [PMID 33961781]; SNCG (BioGRID) [PMID 33961781]; STAT5A (BIND) [PMID 15735688]; SUB1 (BIND) [PMID 15893730]; TAF1 (BIND) [PMID 15899964]; TBP (BIND) [PMID 15893730]; UBE2O (BioGRID) [PMID 36273042].